Organism: Homo sapiens
Source: Human Protein Atlas

Genes (392):
- A2M: (cell type enhanced, 656.8 nCPM)
- ABCC9: (cell type enhanced, 414.1 nCPM)
- ACSM4: (cell type enhanced, 2.1 nCPM)
- ACTA2: (cell type enhanced, 1958.2 nCPM)
- ACVRL1: (cell type enhanced, 34.8 nCPM)
- ADAM33: (cell type enhanced, 34.2 nCPM)
- ADAMTS1: (cell type enhanced, 699.6 nCPM)
- ADAMTS10: (cell type enhanced, 37.3 nCPM)
- ADAMTS12: (cell type enhanced, 183.1 nCPM)
- ADAMTS2: (cell type enhanced, 83.3 nCPM)
- ADAMTS4: (cell type enhanced, 498.2 nCPM)
- ADAMTS5: (cell type enhanced, 90.2 nCPM)
- ADAMTS9: (cell type enhanced, 751.9 nCPM)
- ADCY3: (cell type enhanced, 335.0 nCPM)
- ADCY4: (cell type enhanced, 4.2 nCPM)
- ADCYAP1R1: (cell type enhanced, 21.0 nCPM)
- ADGRA2: (cell type enhanced, 74.5 nCPM)
- ADGRF5: (cell type enhanced, 337.3 nCPM)
- ADORA2A: (group enriched, 3.9 nCPM)
- ADRA2A: (cell type enhanced, 51.1 nCPM)
- ADRA2B: (cell type enhanced, 16.5 nCPM)
- ADRA2C: (cell type enhanced, 27.8 nCPM)
- AEBP1: (cell type enhanced, 162.0 nCPM)
- AGAP2 (ArfGAP with GTPase domain, ankyrin repeat and PH domain 2): (cell type enhanced, 29.6 nCPM)
- AGTR1: (cell type enhanced, 193.5 nCPM)
- AKAP12: (cell type enhanced, 619.1 nCPM)
- ALX3: (cell type enhanced, 3.3 nCPM)
- ANGPT2: (cell type enhanced, 152.8 nCPM)
- ANGPT4: (cell type enhanced, 21.2 nCPM)
- ANO1: (cell type enhanced, 153.0 nCPM)
- ANO3: (cell type enhanced, 96.4 nCPM)
- AOC3: (cell type enhanced, 79.1 nCPM)
- APOLD1: (cell type enhanced, 300.8 nCPM)
- ARHGAP10: (cell type enhanced, 753.2 nCPM)
- ARHGAP42: (cell type enhanced, 450.1 nCPM)
- ARHGAP6: (cell type enhanced, 544.2 nCPM)
- ARHGEF17: (cell type enhanced, 176.6 nCPM)
- ARHGEF25: (cell type enhanced, 5.4 nCPM)
- ASPN: (cell type enhanced, 79.5 nCPM)
- ATP1A2: (cell type enhanced, 281.3 nCPM)
- AVPR1A (arginine vasopressin receptor 1A): (cell type enhanced, 111.4 nCPM)
- AXL: (cell type enhanced, 323.7 nCPM)
- B4GALNT1: (cell type enhanced, 7.7 nCPM)
- BARX1 (BARX homeobox 1): (cell type enhanced, 2.0 nCPM)
- BATF3: (cell type enhanced, 25.1 nCPM)
- BGN: (cell type enhanced, 529.2 nCPM)
- BMP2: (cell type enhanced, 62.3 nCPM)
- BMP5: (cell type enhanced, 88.4 nCPM)
- C11orf96: (group enriched, 15.2 nCPM)
- C1QTNF1: (cell type enhanced, 154.7 nCPM)
- C1QTNF2: (cell type enhanced, 14.0 nCPM)
- C1R: (cell type enhanced, 12.9 nCPM)
- C20orf202: (cell type enhanced, 2.7 nCPM)
- C7 (complement C7): (cell type enhanced, 163.0 nCPM)
- CACNA1C: (cell type enhanced, 220.8 nCPM)
- CACNA1H: (cell type enhanced, 42.7 nCPM)
- CALD1: (cell type enhanced, 2893.8 nCPM)
- CALHM2: (cell type enhanced, 27.5 nCPM)
- CALHM5: (cell type enhanced, 11.3 nCPM)
- CAV1: (cell type enhanced, 555.3 nCPM)
- CAVIN1: (cell type enhanced, 311.9 nCPM)
- CAVIN3: (cell type enhanced, 192.0 nCPM)
- CCDC102B: (cell type enhanced, 446.1 nCPM)
- CCDC3 (coiled-coil domain containing 3): (cell type enhanced, 135.4 nCPM)
- CCL13: (cell type enhanced, 8.2 nCPM)
- CCL19: (cell type enhanced, 218.7 nCPM)
- CCL2: (cell type enhanced, 1395.1 nCPM)
- CCL26: (cell type enhanced, 37.6 nCPM)
- CCL8: (group enriched, 112.6 nCPM)
- CCN4 (cellular communication network factor 4): (cell type enhanced, 23.1 nCPM)
- CCR10: (cell type enhanced, 36.9 nCPM)
- CD248: (cell type enhanced, 56.8 nCPM)
- CD300LG: (cell type enhanced, 7.0 nCPM)
- CD36: (cell type enhanced, 773.1 nCPM)
- CDH6: (cell type enhanced, 213.6 nCPM)
- CEBPD (CCAAT enhancer binding protein delta): (cell type enhanced, 1319.6 nCPM)
- CENPO: (cell type enhanced, 34.3 nCPM)
- CFH: (cell type enhanced, 36.5 nCPM)
- CH25H: (cell type enhanced, 150.2 nCPM)
- CHRD: (cell type enhanced, 25.7 nCPM)
- CHST2: (cell type enhanced, 32.0 nCPM)
- CHSY3: (cell type enhanced, 282.0 nCPM)
- CLEC3B: (cell type enhanced, 9.8 nCPM)
- CLMN: (cell type enhanced, 408.8 nCPM)
- CLSTN2: (cell type enhanced, 326.4 nCPM)
- CNR1: (cell type enhanced, 138.8 nCPM)
- COL14A1: (cell type enhanced, 189.2 nCPM)
- COL18A1: (cell type enhanced, 406.8 nCPM)
- COL1A2: (cell type enhanced, 579.3 nCPM)
- COL3A1: (cell type enhanced, 574.7 nCPM)
- COL4A1: (cell type enhanced, 1138.1 nCPM)
- COL4A2: (cell type enhanced, 1082.0 nCPM)
- COL5A2: (cell type enhanced, 300.3 nCPM)
- COL5A3: (cell type enhanced, 241.1 nCPM)
- COL6A1: (cell type enhanced, 439.3 nCPM)
- COL6A2: (group enriched, 723.9 nCPM)
- COL6A3: (cell type enhanced, 312.0 nCPM)
- COX4I2 (cytochrome c oxidase subunit 4I2): (cell type enhanced, 328.8 nCPM)
- COX7A1: (cell type enhanced, 158.7 nCPM)
- CPM: (cell type enhanced, 509.1 nCPM)
- CRHR2: (cell type enhanced, 12.7 nCPM)
- CRISPLD2: (cell type enhanced, 1352.3 nCPM)
- CRYGN: (cell type enhanced, 1.6 nCPM)
- CSAG1: (cell type enhanced, 2.6 nCPM)
- CSPG4: (cell type enhanced, 68.1 nCPM)
- CSRP2: (cell type enhanced, 219.8 nCPM)
- CTHRC1: (cell type enhanced, 37.0 nCPM)
- CXCL12: (cell type enhanced, 190.0 nCPM)
- CXCL9: (cell type enhanced, 10.1 nCPM)
- CYGB (cytoglobin): (cell type enhanced, 94.8 nCPM)
- CYSLTR2: (cell type enhanced, 48.6 nCPM)
- CYTH3: (cell type enhanced, 213.0 nCPM)
- DAAM2: (cell type enhanced, 266.1 nCPM)
- DACT1: (cell type enhanced, 4.3 nCPM)
- DCBLD1 (discoidin, CUB and LCCL domain containing 1): (cell type enhanced, 121.4 nCPM)
- DEFB124: (cell type enhanced, 15.9 nCPM)
- DEPP1: (cell type enhanced, 218.4 nCPM)
- DLC1: (cell type enhanced, 2360.9 nCPM)
- DLK1 (delta like non-canonical Notch ligand 1): (group enriched, 608.8 nCPM)
- DMP1: (cell type enhanced, 1.2 nCPM)
- DOCK6: (cell type enhanced, 97.1 nCPM)
- EBF1: (cell type enhanced, 1220.5 nCPM)
- EBF2: (cell type enhanced, 344.3 nCPM)
- EBF3: (cell type enhanced, 48.0 nCPM)
- ECM2: (cell type enhanced, 85.3 nCPM)
- ECRG4: (cell type enhanced, 418.8 nCPM)
- EDNRA: (cell type enhanced, 260.6 nCPM)
- EDNRB (endothelin receptor type B): (cell type enhanced, 261.6 nCPM)
- EFHD1: (cell type enhanced, 187.4 nCPM)
- EGFL6: (cell type enhanced, 186.9 nCPM)
- EGFLAM: (cell type enhanced, 330.1 nCPM)
- EHD2: (cell type enhanced, 179.2 nCPM)
- EMILIN1: (cell type enhanced, 53.7 nCPM)
- EN1: (cell type enhanced, 2.7 nCPM)
- ENSG00000282218: (cell type enhanced, 96.7 nCPM)
- EPAS1: (cell type enhanced, 619.2 nCPM)
- EPHA3: (cell type enhanced, 165.9 nCPM)
- EPS8: (cell type enhanced, 1360.2 nCPM)
- F10: (cell type enhanced, 72.1 nCPM)
- FABP4: (cell type enhanced, 1116.7 nCPM)
- FAM13C: (cell type enhanced, 158.2 nCPM)
- FAM162B: (cell type enhanced, 206.6 nCPM)
- FBLIM1: (cell type enhanced, 116.9 nCPM)
- FFAR3: (cell type enhanced, 1.6 nCPM)
- FGF10: (cell type enhanced, 55.3 nCPM)
- FGF7: (cell type enhanced, 163.6 nCPM)
- FJX1: (cell type enhanced, 23.4 nCPM)
- FKBP10: (cell type enhanced, 61.6 nCPM)
- FOXC2: (cell type enhanced, 24.0 nCPM)
- FOXD1: (cell type enhanced, 12.7 nCPM)
- FOXF1: (group enriched, 30.6 nCPM)
- FOXF2: (group enriched, 24.2 nCPM)
- FOXL1: (cell type enhanced, 6.1 nCPM)
- FOXS1: (group enriched, 40.9 nCPM)
- FRMD3: (cell type enhanced, 584.5 nCPM)
- FXYD6: (cell type enhanced, 4.2 nCPM)
- FZD10: (cell type enhanced, 10.8 nCPM)
- GALNT16: (cell type enhanced, 30.0 nCPM)
- GEM: (cell type enhanced, 372.4 nCPM)
- GFRAL: (cell type enhanced, 3.0 nCPM)
- GGT5 (gamma-glutamyltransferase 5): (cell type enhanced, 241.6 nCPM)
- GJA4: (cell type enhanced, 370.1 nCPM)
- GJC1: (cell type enhanced, 192.9 nCPM)
- GJD3: (cell type enhanced, 3.3 nCPM)
- GNRH2: (cell type enhanced, 1.7 nCPM)
- GPC3: (cell type enhanced, 105.5 nCPM)
- GPER1: (cell type enhanced, 19.6 nCPM)
- GPR161: (cell type enhanced, 25.8 nCPM)
- GPR176: (cell type enhanced, 60.1 nCPM)
- GRK5: (cell type enhanced, 448.2 nCPM)
- GSC: (cell type enhanced, 4.9 nCPM)
- GUCY1A1: (cell type enhanced, 288.1 nCPM)
- GUCY1A2 (guanylate cyclase 1 soluble subunit alpha 2): (cell type enhanced, 487.8 nCPM)
- GUCY1B1: (cell type enhanced, 169.2 nCPM)
- HAS2: (cell type enhanced, 32.3 nCPM)
- HAUS7: (cell type enhanced, 5.3 nCPM)
- HES4: (cell type enhanced, 356.3 nCPM)
- HES7: (cell type enhanced, 3.2 nCPM)
- HEYL (hes related family bHLH transcription factor with YRPW motif like): (cell type enhanced, 147.3 nCPM)
- HGF: (cell type enhanced, 145.1 nCPM)
- HIC1: (cell type enhanced, 66.5 nCPM)
- HIGD1B: (cell type enriched, 340.9 nCPM)
- HOXC8: (cell type enhanced, 1.8 nCPM)
- HOXC9: (cell type enhanced, 3.5 nCPM)
- HRC: (cell type enhanced, 39.3 nCPM)
- HS3ST2: (cell type enhanced, 59.4 nCPM)
- HSPB6: (cell type enhanced, 129.7 nCPM)
- HTR1F: (cell type enhanced, 314.5 nCPM)
- ID4: (cell type enhanced, 388.5 nCPM)
- IER5L: (cell type enhanced, 104.6 nCPM)
- IFITM1: (cell type enhanced, 163.2 nCPM)
- IFITM3: (cell type enhanced, 1348.9 nCPM)
- IGFBP4: (cell type enhanced, 437.6 nCPM)
- IGFBP5: (cell type enhanced, 1809.1 nCPM)
- IGFBP6: (cell type enhanced, 663.3 nCPM)
- IGFBP7: (cell type enhanced, 5056.4 nCPM)
- IL24: (group enriched, 120.6 nCPM)
- IL6: (cell type enhanced, 203.4 nCPM)
- INAFM1: (cell type enhanced, 63.4 nCPM)
- INMT: (cell type enhanced, 3.1 nCPM)
- INPP4B: (cell type enhanced, 1081.0 nCPM)
- IRAG1: (cell type enhanced, 105.1 nCPM)
- ITGA1: (cell type enhanced, 444.3 nCPM)
- ITGA11 (integrin subunit alpha 11): (cell type enhanced, 35.7 nCPM)
- ITIH5: (cell type enhanced, 193.2 nCPM)
- JAG1: (cell type enhanced, 221.4 nCPM)
- KANK2: (cell type enhanced, 146.8 nCPM)
- KCNAB1: (cell type enhanced, 36.6 nCPM)
- KCNE4: (cell type enhanced, 194.4 nCPM)
- KCNJ8: (cell type enhanced, 122.0 nCPM)
- KCNK17: (cell type enhanced, 19.6 nCPM)
- KCNK3: (cell type enhanced, 70.3 nCPM)
- KLF9: (cell type enhanced, 367.2 nCPM)
- LAMA4: (cell type enhanced, 379.1 nCPM)
- LGALS1 (galectin 1): (cell type enhanced, 1746.4 nCPM)
- LGI4: (cell type enhanced, 203.5 nCPM)
- LHFPL6: (cell type enhanced, 1137.9 nCPM)
- LMCD1: (cell type enhanced, 218.1 nCPM)
- LMOD1: (cell type enhanced, 320.7 nCPM)
- LOXL2: (cell type enhanced, 117.7 nCPM)
- LRCH2: (cell type enhanced, 43.8 nCPM)
- LRRC32: (cell type enhanced, 49.9 nCPM)
- LZTS1: (cell type enhanced, 92.2 nCPM)
- MAP1B: (cell type enhanced, 770.7 nCPM)
- MATN3: (cell type enhanced, 12.8 nCPM)
- MCAM: (cell type enhanced, 272.2 nCPM)
- MEOX2: (cell type enhanced, 100.0 nCPM)
- MFAP4: (cell type enhanced, 83.5 nCPM)
- MFGE8: (cell type enhanced, 441.1 nCPM)
- MMRN2: (cell type enhanced, 28.7 nCPM)
- MOCS1: (cell type enhanced, 92.9 nCPM)
- MRGPRF: (cell type enhanced, 81.4 nCPM)
- MSC: (cell type enhanced, 27.3 nCPM)
- MT1A: (group enriched, 539.9 nCPM)
- MT1M: (cell type enhanced, 547.2 nCPM)
- MT2A (metallothionein 2A): (cell type enhanced, 4391.3 nCPM)
- MUC3A: (cell type enhanced, 63.9 nCPM)
- MUSTN1: (group enriched, 13.7 nCPM)
- MYC: (cell type enhanced, 282.6 nCPM)
- MYL9: (cell type enhanced, 1478.1 nCPM)
- MYO1B: (cell type enhanced, 639.3 nCPM)
- NES: (cell type enhanced, 77.3 nCPM)
- NEURL1B: (cell type enhanced, 196.4 nCPM)
- NGF (nerve growth factor): (cell type enhanced, 124.9 nCPM)
- NID1: (cell type enhanced, 407.2 nCPM)
- NID2: (cell type enhanced, 75.9 nCPM)
- NOTCH3: (cell type enhanced, 497.7 nCPM)
- NPY1R: (cell type enhanced, 36.5 nCPM)
- NPY5R: (cell type enhanced, 2.8 nCPM)
- NR2F1: (cell type enhanced, 132.3 nCPM)
- NR2F2 (nuclear receptor subfamily 2 group F member 2): (cell type enhanced, 683.4 nCPM)
- NRP1: (cell type enhanced, 357.2 nCPM)
- NT5DC2: (cell type enhanced, 72.5 nCPM)
- NTF3: (cell type enhanced, 24.7 nCPM)
- OLFML1: (cell type enhanced, 21.7 nCPM)
- OLFML2A: (cell type enhanced, 25.3 nCPM)
- OLFML2B (olfactomedin like 2B): (cell type enhanced, 47.8 nCPM)
- OR51E1: (cell type enhanced, 7.6 nCPM)
- OSMR: (cell type enhanced, 348.4 nCPM)
- P2RY14: (cell type enhanced, 142.0 nCPM)
- PABPC5: (cell type enhanced, 9.1 nCPM)
- PARM1: (cell type enhanced, 187.7 nCPM)
- PCDH18: (cell type enhanced, 48.3 nCPM)
- PDE1B: (cell type enhanced, 24.2 nCPM)
- PDE3A: (cell type enhanced, 705.6 nCPM)
- PDE4C: (cell type enhanced, 4.4 nCPM)
- PDE8B: (cell type enhanced, 93.7 nCPM)
- PDGFRB: (cell type enhanced, 779.9 nCPM)
- PHLDB1: (cell type enhanced, 140.3 nCPM)
- PI15: (cell type enhanced, 33.2 nCPM)
- PLA2G5: (cell type enhanced, 235.1 nCPM)
- PLAC9: (cell type enhanced, 298.9 nCPM)
- PLPP3 (phospholipid phosphatase 3): (cell type enhanced, 262.3 nCPM)
- PLXND1: (cell type enhanced, 96.5 nCPM)
- PMEPA1: (cell type enhanced, 247.8 nCPM)
- POSTN: (cell type enhanced, 90.2 nCPM)
- PPP1R14A: (cell type enhanced, 490.8 nCPM)
- PRCD: (cell type enhanced, 31.8 nCPM)
- PRELP: (cell type enhanced, 92.2 nCPM)
- PRKG1 (protein kinase cGMP-dependent 1): (cell type enhanced, 2669.2 nCPM)
- PROCR: (cell type enhanced, 120.1 nCPM)
- PRR16: (cell type enhanced, 163.9 nCPM)
- PRRX1: (cell type enhanced, 349.9 nCPM)
- PRRX2: (cell type enhanced, 37.6 nCPM)
- PTEN: (cell type enhanced, 139.3 nCPM)
- PTGDR2 (prostaglandin D2 receptor 2): (cell type enhanced, 11.4 nCPM)
- PTGER1: (cell type enhanced, 14.7 nCPM)
- PTH1R: (cell type enhanced, 138.9 nCPM)
- RASD1: (cell type enhanced, 251.2 nCPM)
- RASD2 (RASD family member 2): (cell type enhanced, 30.3 nCPM)
- RASL11A: (cell type enhanced, 95.9 nCPM)
- RASL12: (cell type enhanced, 59.8 nCPM)
- RBMS3: (cell type enhanced, 536.4 nCPM)
- RCAN2: (cell type enhanced, 421.2 nCPM)
- REM1: (cell type enhanced, 59.4 nCPM)
- REN: (cell type enhanced, 58.8 nCPM)
- RERG: (cell type enhanced, 407.0 nCPM)
- RFTN1: (cell type enhanced, 175.0 nCPM)
- RGL3: (cell type enhanced, 102.3 nCPM)
- RGS16: (cell type enhanced, 498.4 nCPM)
- RGS5: (group enriched, 2480.1 nCPM)
- RGS6: (cell type enhanced, 494.0 nCPM)
- RHOJ: (cell type enhanced, 103.8 nCPM)
- RIPOR3: (cell type enhanced, 142.7 nCPM)
- RNF152: (cell type enhanced, 365.0 nCPM)
- RRAD: (cell type enhanced, 228.9 nCPM)
- RRAS: (cell type enhanced, 144.9 nCPM)
- RTN4RL2: (cell type enhanced, 8.1 nCPM)
- S1PR3: (cell type enhanced, 52.9 nCPM)
- SCARF2: (cell type enhanced, 23.7 nCPM)
- SCN4B: (cell type enhanced, 45.4 nCPM)
- SEMA5B: (cell type enhanced, 36.0 nCPM)
- SEPTIN4: (cell type enhanced, 111.6 nCPM)
- SERPING1: (cell type enhanced, 450.8 nCPM)
- SGIP1 (SH3GL interacting endocytic adaptor 1): (cell type enhanced, 497.3 nCPM)
- SHOX: (cell type enhanced, 3.1 nCPM)
- SLC12A7 (solute carrier family 12 member 7): (cell type enhanced, 26.7 nCPM)
- SLC19A1: (cell type enhanced, 81.7 nCPM)
- SLC2A3: (cell type enhanced, 419.9 nCPM)
- SLC2A4: (cell type enhanced, 1.7 nCPM)
- SLC38A11: (cell type enhanced, 177.3 nCPM)
- SLC6A1: (cell type enhanced, 128.9 nCPM)
- SLC6A12 (solute carrier family 6 member 12): (cell type enhanced, 44.3 nCPM)
- SLC7A2: (cell type enhanced, 288.9 nCPM)
- SLIT3: (cell type enhanced, 598.2 nCPM)
- SMARCD3: (cell type enhanced, 88.1 nCPM)
- SMIM10: (cell type enhanced, 33.3 nCPM)
- SMIM12 (small integral membrane protein 12): (cell type enhanced, 187.4 nCPM)
- SMTNL2 (smoothelin like 2): (cell type enhanced, 22.8 nCPM)
- SNAI2: (cell type enhanced, 64.4 nCPM)
- SOCS3: (cell type enhanced, 503.7 nCPM)
- SOD3 (superoxide dismutase 3): (cell type enhanced, 266.7 nCPM)
- SPARC: (cell type enhanced, 992.1 nCPM)
- SPARCL1: (cell type enhanced, 2485.9 nCPM)
- SPECC1: (cell type enhanced, 195.3 nCPM)
- SPRY4: (cell type enhanced, 42.1 nCPM)
- SSTR2: (cell type enhanced, 3.2 nCPM)
- STAMBPL1: (cell type enhanced, 95.2 nCPM)
- STARD8: (cell type enhanced, 21.2 nCPM)
- STEAP4: (cell type enhanced, 1115.7 nCPM)
- STON1-GTF2A1L: (cell type enhanced, 14.0 nCPM)
- SUSD2: (cell type enhanced, 36.3 nCPM)
- SYN3: (cell type enhanced, 523.1 nCPM)
- SYNPO2: (cell type enhanced, 552.8 nCPM)
- TACC1: (cell type enhanced, 1025.6 nCPM)
- TAGLN: (cell type enhanced, 3505.4 nCPM)
- TBX15: (cell type enhanced, 46.6 nCPM)
- TBX18: (cell type enhanced, 49.6 nCPM)
- TBX2: (cell type enhanced, 190.9 nCPM)
- TBX4: (cell type enhanced, 8.6 nCPM)
- TBX5: (cell type enhanced, 56.1 nCPM)
- TCF15: (cell type enhanced, 19.1 nCPM)
- TCF21: (cell type enhanced, 70.9 nCPM)
- TCF23: (cell type enhanced, 3.8 nCPM)
- TCIM (transcriptional and immune response regulator): (cell type enhanced, 274.4 nCPM)
- TEAD2: (cell type enhanced, 35.2 nCPM)
- TFPI: (cell type enhanced, 509.3 nCPM)
- TGFB1I1: (cell type enhanced, 144.9 nCPM)
- TGFB3: (cell type enhanced, 50.4 nCPM)
- TGFBI: (cell type enhanced, 130.7 nCPM)
- THBS4: (cell type enhanced, 119.5 nCPM)
- THPO: (cell type enhanced, 4.5 nCPM)
- THY1: (cell type enhanced, 146.4 nCPM)
- TIMP3: (cell type enhanced, 2450.6 nCPM)
- TIMP4: (cell type enhanced, 54.1 nCPM)
- TMEM119: (cell type enhanced, 29.0 nCPM)
- TMEM200B: (cell type enhanced, 9.9 nCPM)
- TMEM204: (cell type enhanced, 84.4 nCPM)
- TMEM273: (cell type enhanced, 24.3 nCPM)
- TMEM74B: (cell type enhanced, 20.8 nCPM)
- TNC: (cell type enhanced, 345.7 nCPM)
- TNFSF12 (TNF superfamily member 12): (cell type enhanced, 5.0 nCPM)
- TNN: (cell type enhanced, 14.7 nCPM)
- TNS1: (cell type enhanced, 459.3 nCPM)
- TNS2: (cell type enhanced, 152.0 nCPM)
- TPM2: (cell type enhanced, 1130.5 nCPM)
- TRPA1: (cell type enhanced, 23.7 nCPM)
- TRPC3: (cell type enhanced, 62.7 nCPM)
- TRPC4: (cell type enhanced, 127.7 nCPM)
- TRPC6: (cell type enhanced, 196.8 nCPM)
- TRPV2: (cell type enhanced, 39.7 nCPM)
- TSLP: (cell type enhanced, 36.8 nCPM)
- TWIST1: (cell type enhanced, 52.0 nCPM)
- VIPR1: (cell type enhanced, 56.0 nCPM)
- VSTM4 (V-set and transmembrane domain containing 4): (cell type enhanced, 90.3 nCPM)
- WFDC1: (cell type enhanced, 63.6 nCPM)
- WNT2 (Wnt family member 2): (group enriched, 44.8 nCPM)
- WNT3A: (cell type enhanced, 9.2 nCPM)
- WNT6: (cell type enhanced, 53.5 nCPM)
- WTIP: (cell type enhanced, 52.3 nCPM)
- ZBTB46: (cell type enhanced, 127.4 nCPM)
- ZFP92 (ZFP92 zinc finger protein): (cell type enhanced, 7.9 nCPM)

Gene class: Elevated expression in Pericytes (cell type)
